# Histone methyltransferase complex

Organism: Homo sapiens
Source: Enrichr library Jensen COMPARTMENTS
Set type: proteins located in a subcellular compartment
Resource: http://compartments.jensenlab.org/

Genes (65):
- ACTB (actin beta)
- AEBP2 (AE binding protein 2)
- ASH2L (ASH2 like, histone lysine methyltransferase complex subunit)
- BACC1 (BPTF associated chromatin complex component 1)
- CBX5 (chromobox 5)
- CHD8 (chromodomain helicase DNA binding protein 8)
- CXXC1 (CXXC finger protein 1)
- DPY30 (dpy-30 histone methyltransferase complex regulatory subunit)
- DYDC1 (DPY30 domain containing 1)
- DYDC2 (DPY30 domain containing 2)
- E2F6 (E2F transcription factor 6)
- EED (embryonic ectoderm development)
- EZH1 (enhancer of zeste 1 polycomb repressive complex 2 subunit)
- EZH2 (enhancer of zeste 2 polycomb repressive complex 2 subunit)
- HCFC1 (host cell factor C1)
- HDAC2 (histone deacetylase 2)
- HDAC9 (histone deacetylase 9)
- INO80C (INO80 complex subunit C)
- JARID2 (jumonji and AT-rich interaction domain containing 2)
- KANSL1 (KAT8 regulatory NSL complex subunit 1)
- KAT8 (lysine acetyltransferase 8)
- KDM6A (lysine demethylase 6A)
- KMT2A (lysine methyltransferase 2A)
- KMT2C (lysine methyltransferase 2C)
- KMT2D (lysine methyltransferase 2D)
- KMT2E (lysine methyltransferase 2E (inactive))
- LAS1L (LAS1 like ribosome biogenesis factor)
- MAX (MYC associated transcriptional regulator X)
- MCRS1 (microspherule protein 1)
- MEN1 (menin 1)
- MGA (MAX dimerization protein MGA)
- MLL4
- MTF2 (metal response element binding transcription factor 2)
- NCOA6 (nuclear receptor coactivator 6)
- OGT (O-linked N-acetylglucosamine (GlcNAc) transferase)
- PAGR1 (PAXIP1 associated glutamate rich protein 1)
- PAXIP1 (PAX interacting protein 1)
- PELP1 (proline, glutamate and leucine rich protein 1)
- PHF20 (PHD finger protein 20)
- PPP1CA (protein phosphatase 1 catalytic subunit alpha)
- PPP1CB (protein phosphatase 1 catalytic subunit beta)
- PPP1CC (protein phosphatase 1 catalytic subunit gamma)
- PRDM4 (PR/SET domain 4)
- PRMT5 (protein arginine methyltransferase 5)
- PRPF31 (pre-mRNA processing factor 31)
- RBBP4 (RB binding protein 4, chromatin remodeling factor)
- RBBP5 (RB binding protein 5, histone lysine methyltransferase complex subunit)
- RBBP7 (RB binding protein 7, chromatin remodeling factor)
- RNF2 (ring finger protein 2)
- RUVBL1 (RuvB like AAA ATPase 1)
- RUVBL2 (RuvB like AAA ATPase 2)
- SENP3 (SUMO specific peptidase 3)
- SETD1A (SET domain containing 1A, histone lysine methyltransferase)
- SETD1B (SET domain containing 1B, histone lysine methyltransferase)
- STK38 (serine/threonine kinase 38)
- SUZ12 (SUZ12 polycomb repressive complex 2 subunit)
- TAF1 (TATA-box binding protein associated factor 1)
- TAF4 (TATA-box binding protein associated factor 4)
- TAF6 (TATA-box binding protein associated factor 6)
- TAF7 (TATA-box binding protein associated factor 7)
- TAF9 (TATA-box binding protein associated factor 9)
- TEX10 (testis expressed 10)
- WDR5 (WD repeat domain 5)
- WDR82 (WD repeat domain 82)
- ZNF335 (zinc finger protein 335)
